# NONHSAG013546

Organism: Homo sapiens
Source: miEAA, NPInter mature

microRNAs (4):
- hsa-miR-299-3p
- hsa-miR-370-3p
- hsa-miR-532-3p
- hsa-miR-668-3p
